PE(18:3(9Z,12Z,15Z)/20:5(5Z,8Z,11Z,14Z,17Z))
Homo sapiens, Harmonizome dataset HMDB Metabolites of Enzymes

Link: http://www.hmdb.ca/metabolites/HMDB09170
Set type: metabolite
Association: protein-metabolite associations by manual literature curation
Measurement: association by literature curation

Genes (42):
- ATP9A (ATPase phospholipid transporting 9A)
- ATP8A1 (ATPase phospholipid transporting 8A1)
- PLD1 (phospholipase D1)
- PLSCR2 (phospholipid scramblase 2)
- PLD2 (phospholipase D2)
- PLA2G2F (phospholipase A2 group IIF)
- PLA2G2E (phospholipase A2 group IIE)
- PLA2G5 (phospholipase A2 group V)
- ATP8B3 (ATPase phospholipid transporting 8B3)
- PLD4 (phospholipase D family member 4)
- PEBP1 (phosphatidylethanolamine binding protein 1)
- PLA2G3 (phospholipase A2 group III)
- ATP10A (ATPase phospholipid transporting 10A (putative))
- ATP11C (ATPase phospholipid transporting 11C (ATP11C blood group))
- PLA2G2D (phospholipase A2 group IID)
- PLA2G12B (phospholipase A2 group XIIB)
- ATP8B1 (ATPase phospholipid transporting 8B1)
- ATP11A (ATPase phospholipid transporting 11A)
- PLSCR4 (phospholipid scramblase 4)
- PLA2G6 (phospholipase A2 group VI)
- ATP11B (ATPase phospholipid transporting 11B (putative))
- ATP8B2 (ATPase phospholipid transporting 8B2)
- PEBP4 (phosphatidylethanolamine binding protein 4)
- PLA2G1B (phospholipase A2 group IB)
- ATP10D (ATPase phospholipid transporting 10D (putative))
- PISD (phosphatidylserine decarboxylase)
- PLSCR3 (phospholipid scramblase 3)
- SELENOI (selenoprotein I)
- PLSCR1 (phospholipid scramblase 1)
- PLSCR5 (phospholipid scramblase family member 5)
- PLA2G10 (phospholipase A2 group X)
- ATP8A2 (ATPase phospholipid transporting 8A2)
- PLTP (phospholipid transfer protein)
- PLA2G4A (phospholipase A2 group IVA)
- ABHD4 (abhydrolase domain containing 4, N-acyl phospholipase B)
- PLD3 (phospholipase D family member 3)
- ATP8B4 (ATPase phospholipid transporting 8B4 (putative))
- PEMT (phosphatidylethanolamine N-methyltransferase)
- CEPT1 (choline/ethanolamine phosphotransferase 1)
- NAPEPLD (N-acyl phosphatidylethanolamine phospholipase D)
- ATP10B (ATPase phospholipid transporting 10B (putative))
- PLA2G4B (phospholipase A2 group IVB)
